GO term: interleukin-22 receptor activity
Species: Canis lupus familiaris
Database: Gene Ontology annotations
Description: Combining with interleukin-22 and transmitting the signal from one side of the membrane to the other to initiate a change in cell activity.
Identifier: GO:0042018
Synonyms: IL-22 receptor activity; IL-22R
Parent terms: is a cytokine receptor activity
Aspect: molecular function
Evidence codes: IEA electronic annotation

Genes annotated directly (3):
- IFNAR2 (interferon alpha and beta receptor subunit 2): enables, IEA
- IL22RA1 (interleukin 22 receptor subunit alpha 1): enables, IEA
- IL22RA2 (interleukin 22 receptor subunit alpha 2): enables, IEA
